# autoimmune glomerulonephritis

Organism: Homo sapiens
Source: Alliance of Genome Resources disease annotations
Evidence codes: IEA electronic annotation

An autoimmune disease of urogenital tract that is located in the renal glomerulus.

Associated genes (1):
- FGL2 (fibrinogen like 2): implicated via orthology, IEA based on Fgl2 (Mmu)

Identifier: DOID:0040094
Parent terms: is a autoimmune disease of urogenital tract
